Gene list: sound
Species: Homo sapiens
Database: Harmonizome dataset GeneRIF Biological Term Annotations
Set type: biological term
Association: gene-biological term associations from literature-supported statements describing functions of genes
Measurement: association by literature curation

Genes (20):
TGFB1 ACE TGFB3 SAT1 ELMOD3 DYX8 GJB2 FOXP2 TNFRSF11B GCG MMP13 DMP1 DSPP AR PAX6 SQSTM1 ELN GSTM1 LHFPL5 TGFB2
